Hypoparathyroidism
Homo sapiens, Enrichr library Jensen DISEASES

Set type: genes associated with a disease
Resource: http://diseases.jensenlab.org/

Genes (21):
AIRE AP2S1 BGLAP CALCA CASR DGCR2 FAM111A GATA3 GCM2 GNAS HBB MEN1 NLRP5 NUDT10 PTH PTHLH RET TBCE TG TRPM6 ZNF2
